p1
Homo sapiens, Enrichr library Jensen TISSUES

Set type: genes or proteins expressed in a tissue or cell type
Resource: http://tissues.jensenlab.org/

Genes (10):
- CNTN5 (contactin 5)
- CSF1 (colony stimulating factor 1)
- CSF1R (colony stimulating factor 1 receptor)
- CSF2 (colony stimulating factor 2)
- EPOR (erythropoietin receptor)
- GAB2 (GRB2 associated binding protein 2)
- IL3 (interleukin 3)
- JAK2 (Janus kinase 2)
- SHC1 (SHC adaptor protein 1)
- SNORD104 (small nucleolar RNA, C/D box 104)
